Organism: Rattus norvegicus
Source: miEAA, miRWalk GO mature

microRNAs (8):
rno-miR-24-3p, rno-miR-290, rno-miR-298-5p, rno-miR-29a-3p, rno-miR-29b-3p, rno-miR-29c-3p, rno-miR-30a-5p, rno-miR-497-5p

microRNA set: GO0017157 regulation of exocytosis
